# positive regulation of bone development (GO:1903012)

Organism: Danio rerio
Source: FishEnrichr library GO Biological Process GeneRIF Predicted zscore
Set type: genes predicted for the term from their co-expression with genes already linked to it

Genes (102):
cyp2aa9 dld atf6 hoxd4a nkx2.7 wnt3a arf5 ism1 hes3 sp7 alcamb prp gar1 sp9 gata2a hoxb1a efnb2b col10a1a lamb1a krt8 pmm2 net1 musk dpy30 serpinh1b
bmp2a pbx4 fgf10a ackr3b ptgs2a yap1 col1a1a aplnra fgf24 myf5 arf1 meox1 id1 col18a1a clint1a ccndx gpc4 creb3l2 sparc foxd3 tfap2a col1a1b sulf1 tbx2a cert1a
fgf3 ifitm5 tfap2c pax9 wnt5b snai1b sec31a crabp2a mespaa crabp2b dlx5a frem1b rasl11b srgap2 enpp2 sox21a kremen1 smo myod1 hes1 nog1 mmp14a cdx4 nkx3-2 igf2bp1
rnpc3 smad1 rpl36 cdkn1ca plod1a dla sox11a and1 olig4 cers2b selenon gsc her8a pbx2 bmp2b fzd7a wls fzd2 cyp26c1 lum cdon foxc1a dlx3b ruvbl2 gli2a
her1 rpl22
